Organism: Homo sapiens
Source: Enrichr library DSigDB
Set type: genes related to a drug: targets, kinase assay hits, perturbation signatures and literature links
Resource: http://tanlab.ucdenver.edu/DSigDB/DSigDBv1.0/

Genes (37):
AHR, ATG4B, BAZ2B, CRHBP, CRHR2, CYP11A1, CYP11B2, CYP17A1, CYP19A1, CYP21A2, DRD3, ESR1, FASN, FEN1, HCRTR1, HMGCR, HPGD, HSD17B1, HSD3B2, HSPB1, IDH1, KAT2A, LYPLA1, LYPLA2, MCL1,
NLRP3, NR1H4, NR2E3, NR3C1, PAFAH1B2, PLA2G1B, PLA2G7, PLK1, PPARG, PPME1, TSHR, TTR

Gene list: PENTABROMOPHENOL CTD 00003276
